Organism: Homo sapiens
Source: miEAA, NPInter precursor

microRNAs (2):
- hsa-mir-24-1
- hsa-mir-98

microRNA set: FMNL1
